Organism: Homo sapiens
Source: Enrichr library Rummagene signatures
Set type: gene sets mined from supplementary tables of open-access papers
Resource: https://rummagene.com/

Labelled up (825):
AAGAB, ABCA13, ABCC1, ABHD2, ACAP2, ACOX1, ACTB, ACTR1B, ACTR3, ADA, ADAM22, ADAT1, ADD3, ADK, ADPGK, AEBP2, AFF1, AFF4, AGFG1, AGGF1, AGO2, AGPAT5, AGTPBP1, AHI1, AHNAK,
AKAP10, AKIRIN1, AKNAD1, AMD1, ANKLE2, ANXA6, AP2M1, AP3S1, APBB1IP, ARAP1, ARCN1, AREL1, ARFGEF2, ARHGAP12, ARHGAP26, ARHGEF12, ARID4A, ARL13B, ARL8B, ARPC2, ARPC4, ASAP1, ASH2L, ASPH, ASXL1,
ATF2, ATG7, ATP13A1, ATP23, ATP5F1C, ATP6V0A1, ATP7A, ATP8B4, ATPAF2, ATXN10, ATXN2, ATXN7, AXIN1, BABAM1, BANP, BAZ1B, BBX, BCAR3, BCKDHA, BICD2, BORCS8-MEF2B, BPTF, BRAF, BRD4, BRF2,
BUD23, C2CD2, CACNA2D1, CACTIN, CAMLG, CAPN2, CAPNS1, CAPRIN1, CAPZA1, CARF, CARNMT1, CATSPERT, CBL, CCAR1, CCDC126, CCDC134, CCDC66, CCDC88C, CCDC9, CCDC91, CCM2, CCNF, CCNI, CCNY, CCNYL1,
CCNYL2, CCNYL3, CCSER2, CCT3, CCZ1, CCZ1B, CD226, CD99L2, CDC27, CDK14, CDK17, CDK19, CDK8, CDKAL1, CDYL, CENPO, CEP192, CEP350, CEP57L1, CEP83, CFL1, CFLAR, CGAS, CHD6, CHD9,
CHEK2, CHMP5, CLASP1, CLASP2, CLEC16A, CLEC2D, CLIP2, CLPX, CNBP, CNN2, CNOT2, CNOT6, CNOT6L, CNP, CNST, CNTRL, COL5A1, COP1, COQ2, CORO1C, CORO2B, CPNE8, CRBN, CREBBP, CRKL,
CRLF3, CSF2RA, CSGALNACT1, CTBP1, CTBP2, CTDP1, CTDSPL2, CTNNB1, CUX1, CWF19L2, DAP3, DCAF17, DCAF8, DCP2, DCTD, DDI2, DDX17, DDX42, DDX55, DEF6, DENND1A, DENND1B, DENND3, DENND5A, DGKD,
DHPS, DHTKD1, DIAPH1, DLG5, DMAC2, DNAI4, DNAJB12, DNAJB6, DNAJC11, DNAJC16, DNAJC5, DNM2, DNMT1, DOCK11, DOCK5, DOP1B, DOT1L, DPP8, DRC4, DUS2, DYM, DYRK1A, EHMT1, EIF2S2, EIF4A2,
EIF4B, EIF4E3, EIF4ENIF1, ELF1, ELMOD3, ELP3, EMB, EMILIN2, EPB41, EPSTI1, ERBIN, ERCC6, ERCC6L2, ERGIC3, ERICH1, ESCO1, ESYT2, ETFA, ETS1, EXOC6B, EXOSC1, FABP6, FADS1, FADS2, FAM114A2,
FAM120A, FAM120B, FAM13B, FAM171B, FAM193B, FAM216A, FAM53B, FANCL, FBL, FBXL13, FBXL17, FBXL18, FBXL20, FBXO31, FBXO7, FBXO9, FBXW4, FCHO2, FGGY, FIP1L1, FKBP5, FKBP8, FLNA, FNBP1, FNDC3A,
FNDC3B, FNIP1, FNTA, FOXK2, FOXP1, FRAS1, FSTL1, FUNDC1, FUT8, FXR1, GAB3, GABPB1, GAPDH, GAPVD1, GGA3, GID8, GIT2, GLCCI1, GLG1, GLT1D1, GNAI2, GNAQ, GNB1, GNL3, GON4L,
GOSR1, GPATCH2L, GRHL1, GRHPR, GSE1, GSK3B, GSR, GTF2IRD2, GTF2IRD2B, GUSB, H1-2, H4C1, H4C11, H4C12, H4C13, H4C14, H4C15, H4C16, H4C2, H4C3, H4C4, H4C5, H4C6, H4C8, H4C9,
HABP4, HADHB, HAGH, HAUS1, HCLS1, HDAC4, HDAC6, HDLBP, HERC1, HERPUD2, HINFP, HIVEP3, HLCS, HNRNPC, HNRNPCL1, HNRNPCL2, HNRNPCL4, HOOK2, HOOK3, HP1BP3, HSPA4, HSPG2, HTT, HUWE1, HYCC1,
ICAM1, IFFO1, IFI30, IFNGR2, IKZF1, ILKAP, ILRUN, INCENP, IPCEF1, IQGAP1, IRAK3, ITGAL, ITGAX, JUP, KDM1A, KDM1B, KDM4B, KDM8, KEAP1, KHDRBS1, KIAA1328, KIF15, KIF3B, KLF6, KLHDC10,
KLHL2, KLHL20, KLHL24, KLHL8, KMT2C, KNOP1, KPNA1, KPNB1, KRT5, LCOR, LIN52, LMBR1, LPGAT1, LRBA, LRCH1, LRCH3, LRP6, LRR1, LRRFIP2, LSM14A, LTBP1, LTBP3, LYN, LYRM7, LYST,
LZIC, MACROH2A2, MANBA, MAP2K4, MAP3K1, MAP3K15, MAP3K2, MAP3K5, MAPKAPK3, MARK3, MARK4, MBNL1, MBOAT2, MCC, MCCC1, MCM9, MCTP1, MCTP2, MCU, MDGA1, MDM4, MED13L, MEF2B, MEMO1, METRNL,
METTL3, MGAT5, MIB1, MID2, MINDY3, MITD1, MLLT6, MLYCD, MRPS35, MT-ND5, MTMR1, MTMR3, MVB12B, MYCBP2, MYH9, MYO1F, MYO9A, MYO9B, N4BP2L2, NAB1, NAIP, NAP1L1, NARS1, NBAS, NCAPD3,
NCOA1, NCOA2, NCOR2, NDUFA10, NEK4, NEK6, NFAM1, NFATC1, NFATC3, NFIC, NLK, NOMO1, NOMO2, NOMO3, NOX4, NPAT, NR3C1, NRDC, NRF1, NRIP1, NSD1, NSD2, NUDC, NUDT4, NUP42,
NUP54, NUP98, OAT, OGDH, OGG1, OMA1, OSBPL2, PAFAH1B2, PAN3, PAPOLA, PAPSS1, PARN, PARP4, PATL1, PAX3, PCBP2, PCED1B, PCMT1, PCSK6, PDAP1, PDE3B, PDE4D, PDE5A, PDIA4, PDK1,
PDLIM5, PDPK1, PDPK2P, PDPN, PGPEP1, PHACTR4, PHC3, PHF21A, PHF7, PHGDH, PHIP, PHKB, PHYKPL, PI4KB, PIAS1, PICALM, PIK3C3, PINLYP, PIP4K2A, PIP4P2, PITPNB, PLCG2, PLEC, PLEKHA2, PLEKHM1,
PLEKHM3, PLPBP, PLXNC1, PLXND1, PNISR, POLE2, POLI, POLR2A, POLR3C, POM121, POM121B, POM121C, POMT1, PPARGC1B, PPFIA1, PPIA, PPIL2, PPM1B, PPP2R3B, PPP4R1, PPP4R3B, PPP6R3, PRDM2, PRDM5, PRKCB,
PROSER3, PRR5L, PRRC2B, PSEN1, PSME3IP1, PTEN, PTGES3, PTK2, PTP4A2, PTPN12, PTPN22, PTPRA, PTPRF, PTTG1IP, PUM1, PUM2, QRICH2, QTGAL, QTMAN, RAB11FIP1, RAB27A, RAB2A, RAB3IP, RAB7A, RABGAP1L,
RAD23B, RALBP1, RALY, RAN, RANBP9, RASGRP1, RBBP4, RBM26, RBM33, RBM39, RBM41, RELL1, REXO4, RHBDD1, RHEB, RHOBTB3, RHOT1, RHPN2, RHPN2P1, RICTOR, RILPL1, RIPK1, RIT1, RMC1, RMDN3,
RNASEH2A, RNF10, RNF13, RNF149, RNF19B, RNF213, RNF216, RNF217, RNF38, RNPEP, ROBO2, ROR2, RPE, RPEL1, RPL13, RPL5, RPLP0, RPLP0P6, RPRD1B, RPS6, RPS9, RREB1, RRP36, RSRC1, RSRP1,
RSU1, RTEL1, RYR1, SACK1D, SALL4, SAMD8, SANBR, SATB1, SCLT1, SCRIB, SDF4, SDHAF2, SEC11A, SEC23B, SEC31A, SEC63, SELL, SEMA4B, SEMA4D, SEMA4G, SEPTIN6, SERGEF, SETBP1, SETD2, SETD3,
SHC3, SHOC2, SIPA1L1, SIRT5, SLAIN1, SLC15A4, SLC25A24, SLC25A43, SLC2A14, SLC2A3, SLC35D2, SLC45A4, SLC9D1, SLMAP, SLTM, SMAD2, SMAD7, SMARCC1, SMARCC2, SMC1A, SMG1, SMG5, SMN1, SMN2, SMO,
SMURF2, SNRPN, SNTG2, SNURF, SNX1, SNX13, SNX14, SNX27, SNX29, SNX29P2, SOD2, SOS2, SOX13, SP100, SP140, SP140L, SPECC1, SPECC1L, SPG21, SPI1, SPIDR, SRBD1, SRCAP, SRPK2, SRSF4,
SS18, SSH2, ST13, ST13P4, ST13P5, STAU2, STK10, STK38, STK39, STK40, STT3B, STX1A, STX5, STX6, STXBP5, SUCLG2, SULT2B1, SUMF1, SUMO2, SUSD1, SUZ12, SVEP1, SYMPK, TADA2A, TAF12,
TAF15, TAF4, TALDO1, TANGO6, TAOK3, TBC1D1, TBC1D14, TBCD, TBCEL, TC2N, TCEANC, TCERG1L, TCOF1, TDRD3, TEP1, TERF2, TGFB1, TGOLN2, TIMMDC1, TLE4, TLK1, TLK2, TLR5, TMED2, TMEM131L,
TMEM138, TMEM181, TMEM220, TMEM245, TMEM50A, TMEM63A, TMEM71, TMEM87A, TMPO, TNK2, TNPO1, TNRC6A, TOM1L2, TPM4, TPST1, TPST2, TPT1, TPT1P8, TPTE, TPTE2, TRA2B, TRAPPC9, TRIM25, TRIM35, TRMT2B,
TRRAP, TSLIG1, TSLIG3A, TSN, TTC39C, TUBD1, TUBGCP3, TUBGCP5, TUT7, TYMS, UBA1, UBAP2, UBE2G1, UBE2H, UBE2K, UBE2R2, UBE3A, UBQLN1, UBR5, UBXN7, UGCG, UGP2, UIMC1, UMAD1, UQCRC2,
URB1, USP10, USP25, USP3, USP4, UST, UTP18, UXS1, VAMP3, VAPB, VMP1, VPS18, WASHC2A, WASHC2C, WDFY1, WDR20, WDR25, WDR37, WIPF2, WWTR1, XPO1, XRN2, YEATS2, YLPM1, YPEL1,
YPEL2, YY1AP1, ZCCHC7, ZDHHC20, ZEB1, ZFAND6, ZFP57, ZFR, ZKSCAN1, ZMYND11, ZMYND8, ZNF148, ZNF212, ZNF236, ZNF267, ZNF292, ZNF394, ZNF423, ZNF609, ZNF652, ZNF670, ZNF836, ZNF841, ZYG11B, ZZEF1

Set: PMC9296062-Table 1.XLSX-up Test Vs T274-Unnamed 12
Study: PMC9296062
